lens fiber cell development
Xenopus laevis, Gene Ontology annotations

The process whose specific outcome is the progression of a lens fiber cell over time, from its formation to the mature structure. Cell development does not include the steps involved in committing a cell to a lens fiber cell fate. A lens fiber cell is any of the elongated, tightly packed cells that make up the bulk of the mature lens in a camera-type eye.

Identifier: GO:0070307
Synonyms: lens fibre cell development
Parent terms: is a epithelial cell development; part of lens fiber cell differentiation
Child terms with annotated genes: lens fiber cell morphogenesis (1)
Aspect: biological process
Evidence codes: IMP mutant phenotype

Genes annotated directly (1):
- smarca5.S (SNF2 related chromatin remodeling ATPase 5 S homeolog): acts upstream of or within, IMP PMID:16169710

Further genes annotated to more specific terms (1):
prox1.L
